Organism: Candidozyma auris
Source: Gene Ontology annotations
Aspect: molecular function
Evidence codes: IEA electronic annotation

Genes annotated directly (1):
- B9J08_003267: enables, IEA

GO term: D-xylulose reductase activity
Catalysis of the reaction: NAD+ + xylitol = D-xylulose + H+ + NADH.
Identifier: GO:0046526
Synonyms: xylitol dehydrogenase activity
Parent terms: is a oxidoreductase activity, acting on the CH-OH group of donors, NAD or NADP as acceptor; is a hexitol dehydrogenase activity
